Organism: Homo sapiens
Source: Harmonizome dataset HMDB Metabolites of Enzymes
Set type: metabolite
Association: protein-metabolite associations by manual literature curation
Measurement: association by literature curation

Genes (34):
- APOA1 (apolipoprotein A1)
- APOA4 (apolipoprotein A4)
- APOA5 (apolipoprotein A5)
- APOB (apolipoprotein B)
- APOC3 (apolipoprotein C3)
- APOE (apolipoprotein E)
- CD36 (CD36 molecule (CD36 blood group))
- CEL (carboxyl ester lipase)
- CES1 (carboxylesterase 1)
- CETP (cholesteryl ester transfer protein)
- CPT1A (carnitine palmitoyltransferase 1A)
- CPT1B (carnitine palmitoyltransferase 1B)
- CPT2 (carnitine palmitoyltransferase 2)
- DGAT1 (diacylglycerol O-acyltransferase 1)
- DGAT2 (diacylglycerol O-acyltransferase 2)
- LIPA (lipase A, lysosomal acid type)
- LIPC (lipase C, hepatic type)
- LIPE (lipase E, hormone sensitive type)
- LIPF (lipase F, gastric type)
- LIPG (lipase G, endothelial type)
- LPL (lipoprotein lipase)
- MGLL (monoglyceride lipase)
- MOGAT1 (monoacylglycerol O-acyltransferase 1)
- MOGAT2 (monoacylglycerol O-acyltransferase 2)
- MOGAT3 (monoacylglycerol O-acyltransferase 3)
- MTTP (microsomal triglyceride transfer protein)
- P4HB (prolyl 4-hydroxylase subunit beta)
- PLB1 (phospholipase B1)
- PNLIP (pancreatic lipase)
- PNLIPRP1 (pancreatic lipase related protein 1)
- PNLIPRP2 (pancreatic lipase related protein 2 (gene/pseudogene))
- PNPLA3 (patatin like domain 3, 1-acylglycerol-3-phosphate O-acyltransferase)
- PNPLA4 (patatin like domain 4, phospholipase and triacylglycerol lipase)
- SLC27A1 (solute carrier family 27 member 1)

Set: TG(16:1(9Z)/20:3n6/18:1(11Z))
Link: http://www.hmdb.ca/metabolites/HMDB48810
